MP_FUSION_OF_MIDDLE_EAR_OSSICLES
Mus musculus, MSigDB 2026.2.Mm, Mammalian Phenotype Ontology

union of the three small bones of the middle ear into a single structure

Exact source: MP:0003740

Members (7):
- Ank (progressive ankylosis)
- Ednra (endothelin receptor type A)
- Enpp1 (ectonucleotide pyrophosphatase/phosphodiesterase 1)
- Eya1 (EYA transcriptional coactivator and phosphatase 1)
- Gbx2 (gastrulation brain homeobox 2)
- Isl1 (ISL1 transcription factor, LIM/homeodomain)
- Nog (noggin)
